Organism: Homo sapiens
Source: Harmonizome dataset DISEASES Text-mining Gene-Disease Association Evidence Scores
Set type: disease
Association: gene-disease associations from automated text-mining of biomedical literature
Measurement: association by text-mining

Genes (36):
ATP2C1 ATP2A2 DNAH8 ATP2C2 JUP ASTE1 DSP ATP2B2 IVL PKP1 AATF DSG3 DSG1 ATP2A1 PLG DDX21 DSC2 ITPR3 KRT9 ITPR1 OCLN TJP1 CDH1 P2RY2 IFT122
KRT10 CLDN4 YY1 P2RX7 CLDN1 VCL CLDN7 SCN10A BRWD1 RYR1 NOTCH1

Gene list: hailey-hailey disease
OMIM mapping confirmed by DO. [SN]. (Human Disease Ontology, DOID_0050429)
